Organism: Homo sapiens
Source: ChEA3 tissue library, lymphatic
Content: genes co-expressed with the factor in samples of this tissue

Co-expressed genes (300):
APOB, VTN, APCS, GC, C2orf72, APOC4-APOC2, APOC1, ABCC2, FGA, CPS1, ITIH2, SLCO1B1, CAMSAP3, ABCG8, SLC67A1, TGM3, CYP2C18, ASL, RAP2CP1, PCK1, FGB, PAH, CPLX2, HPX, SDC1,
HAO1, RP11-740C1.2, HPD, ITIH4, PROC, HABP2, CYP4F11, LBP, C4B, ASGR1, ANGPTL3, MGST1, POR, C4A, C5, CPN1, MST1, ACMSD, PLA2G12B, ABCC6, SALL1, HGD, LIPC, GCKR, AGT,
C4BPB, FGG, C8A, SLC16A14, DCDC2, UGT2B4, ABCG5, SLC33A2, FNDC4, ARG1, GJB1, C4BPA, SERPINA10, SLC28A1, MUC13, ASPG, CYP4F2, ASGR2, CLRN3, ETNPPL, PRODH2, A1CF, TAFA5, APOA2, STARD10,
REEP6, PGLYRP2, GLTPD2, TAT, RP11-959F10.6, AMBP, TRIM55, RP11-736N17.9, SDS, F2, MAT1A, SERPINA6, CFB, CYP4F12, HPN, GPT, CLDN2, FOXA2, F7, TST, C8G, SLC25A15, TMT1B, CYP2E1, F5,
CPN2, PC, BAAT, GOT1, RIDA, GOLT1A, GREM2, RBP4, CTB-96E2.2, SDSL, APOC4, DNER, SLC27A2, CDHR2, LYPD1, ACY1, NGEF, ALDH8A1, SLC43A1, ADH1C, CCND2P1, DECR2, PLA2G2A, RIPPLY1, APOC2,
MMP15, ZNF511-PRAP1, F12, AADAC, PCSK1, FGFR4, FOXA3, TMEM176A, FMO3, SLC67A1-AS, SHROOM1, APOE, TF, CYP4F3, LDHD, LRG1, FGL1, CES1, MPST, ADH4, AC005077.14, NR1H4, CCDC177, HP, ADH6,
SLC17A1, DNAJC22, PAEP, DEFB1, CPB2, ANKS4B, SERPINA1, AKR1C2, TTPA, ASS1, C8B, ALDH4A1, SDCBP2, GK, ITIH1, HSD3B7, AGXT, FAM20C, ADSS1, EPS8L2, SLC1A2, GCNT1P4, HOGA1, CHRD, SEZ6L2,
METRN, ECHS1, ITIH3, SERPINA4, ORM1, OR10J6P, KRTAP5-6, C2, ALDOB, C3P1, CA5A, DOK4, RTKN, MBL2, ORM2, GPX2, SEPHS2, MSRB1, ERICH5, CFHR4, C6, SLC5A6, GYS2, TMEM161A, PRAP1,
TFR2, KHK, TMEM205, MFSD2A, AKR1C1, CREB3L3, PKLR, SLC27A5, AS3MT, HJV, PRKACA, MST1L, RP5-966M1.6, NAPRT, ATP2B2, TRIM15, SPR, CES2, MLXIPL, PPP1R16A, TMEM163, HSD17B6, RAMP1, SMLR1, CDHR5,
PLIN5, BHMT2, CFI, SLC25A10, SLC7A9, MTTP, TGFBR3L, SERPINA3, CA12, TESC, USH1C, APOC3, SP5, GDA, MST1P2, UGT1A6, MTND4P19, KAAG1, PEPD, SLC2A9, ABCC6P1, SLC7A2, CTH, VWA1, GAMT,
PXMP2, SLC25A42, SCARB1, CDIPT, AKR1C3, SLC17A4, SERINC2, PALM3, SMOC1, UGT1A4, F11, LRRC73, ARSL, PLG, WDR13, RP4-608O15.3, ISOC2, HMGCL, CLDN14, SLC2A2, INHBC, ABCC6P2, UGT3A1, RP11-405A12.1, ECI1,
ACNATP, ACSM2B, AC007325.4, GPT2, SLC6A13, SLC16A11, SPRYD4, SLC13A5, ACSM2A, CRAT, HRG, AC007325.2, AC009963.3, ACOX2, CDO1, DYDC2, ECHDC2, NOL3, KLKB1, OAT, SLC13A3, EFNA2, SLC22A12, RDH12, HAL

Transcription factor: HNF1A (HNF1 homeobox A)
